Set: urethral stenosis
Species: Homo sapiens
Database: Harmonizome dataset GWASdb SNP-Phenotype Associations
Description: Abnormal narrowing of the urethra. (Human Phenotype Ontology, HP_0008661)
Link: http://jjwanglab.org/gwasdb/gwasdb2/gwasdb2/go_trait/HP:0008661
Set type: phenotype
Association: gene-phenotype associations by manual GWAS curation
Measurement: genetic association by data aggregation from genome-wide association and other genetic association studies

Genes (365):
HLA-DRA, IL23R, STAT4, TSBP1, LPP, ATG16L1, NOTCH4, TNXB, BLTP1, OTUD3, ATXN2, ITGAM, HLA-DPA1, ERBB3, BAG6, TAP2, MCCD1, CARINH, HLA-F-AS1, EHMT2, CLEC16A, HLA-DMB, C2, NAA25, CD58,
NKX2-3, ETS1, CTSH, HLA-DQA2, HLA-DQB2, HLA-DRB4, IL13, EVI5, TAGAP, ZGPAT, CFB, TRAF1, TNFRSF1A, TNFSF14, AHI1, TNPO3, LACC1, BTNL2, PUS10, TNIP1, HLA-DQA1, TNFAIP3, GSDMB, CEP43, MST1,
MMEL1, BACH2, GLIS3, ANKRD55, CD86, SIRPG, IL2RA, HLA-DMA, CCR6, CD69, IFIH1, PRKD2, CYP24A1, METTL1, CDSN, PSORS1C1, POU5F1, CTLA4, CBLB, STAT3, SP140, PTPN2, TNFSF15, TCF19, SLC30A7,
KIF1B, BANK1, RNF5, BRD2, NCOA5, SPRED2, PPT2, CDKAL1, ZMIZ1, STAT2, LOC100506459, ITLN1, JAZF1, INAVA, ATXN2L, AGAP2, HORMAD2, SBNO2, DHX16, ICOSLG, AGER, TIMMDC1, MALT1, CD247, CD6,
IGF2, PHRF1, DKKL1, MAPK1, ZNF767P, SKAP2, ICOS, RNASEL, HLA-DPB1, PXK, PLEK, PVT1, ARHGAP31, CD40, CLECL1, CD226, SPATA2, MPV17L2, MERTK, C6orf15, ADAD1, SLC15A2, UBASH3A, BATF, CIMAP1B,
IL7R, CTNNA3, MLANA, ZFP90, LOC100506047, SLC44A4, IL17REL, MACIR, FAM107A, HLA-F, RPS6KB1, KCNMA1, ZBTB46, MANBA, SOX5, PRRC2A, HSPA1L, WHR1, MGAT5, EPS15L1, SKIC2, HCG22, HACE1, PRKRA, SPEF2,
LOC100294145, NELFE, SAE1, AK5, SUMF1, MSH5, MPHOSPH9, MYNN, SNHG28, TMEM39A, CLSTN2, SYK, GRB10, ARHGEF10, GPC5, PVR, ZNF433, KIF21B, VAV2, TRIM31, KANK1, MUCL3, LINC01551, ASAP1, PDZRN4,
CSMD1, LEKR1, NDFIP1, DNAJB11, RAPGEF5, RPL5, RREB1, RELN, FCRL3, NRXN1, MOG, C1GALT1, ALPK2, TRIM2, EGFL6, CHST12, PLCL2, NLRP11, CARMIL1, SLC24A3, TIAM1, TOGARAM2, TLL1, PCSK5, YWHAG,
MET, AXDND1, OPCML, TG, KPNB1, IL12A, LOC100506023, NCKAP5, GPR75-ASB3, SAMD12, VTI1A, POPDC3, POU2F3, FHIT, DDX39B, IMMP2L, HSDL1, ETV6, CDH18, PCDH7, DYSF, DIPK1A, ELMO1, ERBB4, PHACTR2,
HS6ST3, TRIM10, HDAC9, SDCBP2, NXN, TBC1D4, CLDN14, RNF213, PARD3B, TNKS, SMAD3, EFNA5, APBB1IP, MCTP2, CNDP2, GRM7, DGKQ, DPPA2, PKIA, HEMK1, RBMS3, CCHCR1, MAML3, GATC, CYFIP1,
NKAIN2, ALDH1A2, EVA1A, HSD17B2, CD300A, ZNF423, NSD1, CASK, COL27A1, SLIT3, NPHS2, DENND1A, ERG, TGFBR3, LRRC4C, PSORS1C2, ANKRD26P3, GRIK1, NRG1, GALNT17, CTNND2, STX8, E2F5, MAGEB10, TNP2,
RBFOX1, TRAPPC9, ST6GALNAC3, LOC388210, CACNA2D1, CPVL, MUC22, PTCHD1-AS, CPE, KSR2, ARHGEF12, CADM2, MUC21, SYN3, ZBTB20, CRACD, CPNE4, AACS, RIN2, BABAM2, ARHGEF3, TRIM26, ASB3, APOM, DNAAF4,
A2ML1, PLXNA2, CNTN6, ROBO2, OSBP2, NCF4, IL6, EPHA6, SFSWAP, LOC158435, RPS6KA1, ARHGAP17, PPP3CA, ZFP69, IL7, RAB3B, HNRNPLL, RRP1B, ALK, ARMC9, GFI1, AGBL1, KDM4C, TSPAN16, IRAK2,
GRIK4, GIMAP1-GIMAP5, DSCAML1, NOL10, TENM4, CENPM, AGPAT1, CHODL, RSPO2, NPAS3, C1QB, SUSD3, DOCK2, SORBS2, CADPS2, FBXO32, USP8, HPGDS, DNM3, LRRK1, UNC5B, PTGER3, CTNNA2, ICAM3, PDZD2,
CDH11, TTYH2, IL12RB2, HAPLN1, COL25A1, PAK5, TAFA1, MXD1, HDGFL3, DIAPH1, CYB5B, LOC440600, KLRB1, DSCAM, STK39
